# MRPL55

Organism: Homo sapiens
Source: Enrichr library huMAP
Set type: proteins that physically interact with the named protein or belong to its complex
Resource: http://proteincomplexes.org/

Genes (22):
MRPL10 MRPL13 MRPL14 MRPL19 MRPL2 MRPL21 MRPL22 MRPL28 MRPL3 MRPL30 MRPL32 MRPL34 MRPL38 MRPL4 MRPL43 MRPL47 MRPL48 MRPL50 MRPL54 MRPL58 MRPL9 MRPS18A
